Organism: Homo sapiens
Source: Enrichr library COMPARTMENTS Curated 2025
Set type: proteins located in a subcellular compartment
Resource: https://compartments.jensenlab.org/Search

Genes (44):
- ALG5 (ALG5 dolichyl-phosphate beta-glucosyltransferase)
- ARL6IP1 (ARL6 interacting reticulophagy regulator 1)
- CA4 (carbonic anhydrase 4)
- CKAP4 (cytoskeleton associated protein 4)
- EPHA5 (EPH receptor A5)
- F12 (coagulation factor XII)
- FKRP (fukutin related protein)
- HGFAC (HGF activator)
- HM13 (histocompatibility minor 13)
- LIN28A (lin-28 RNA binding posttranscriptional regulator A)
- LRAT (lecithin retinol acyltransferase)
- LRPAP1 (LDL receptor related protein associated protein 1)
- MACO1 (macoilin 1)
- MYC (MYC proto-oncogene, bHLH transcription factor)
- NHLRC1 (NHL repeat containing E3 ubiquitin protein ligase 1)
- PKM (pyruvate kinase M1/2)
- PLOD1 (procollagen-lysine,2-oxoglutarate 5-dioxygenase 1)
- PLOD2 (procollagen-lysine,2-oxoglutarate 5-dioxygenase 2)
- PSEN1 (presenilin 1)
- PTGDS (prostaglandin D2 synthase)
- RAB14 (RAB14, member RAS oncogene family)
- RANGRF (RAN guanine nucleotide release factor)
- RPL27 (ribosomal protein L27)
- RPL4 (ribosomal protein L4)
- RPN1 (ribophorin I)
- RPS26 (ribosomal protein S26)
- RPS28 (ribosomal protein S28)
- RPS29 (ribosomal protein S29)
- SEC61A1 (SEC61 translocon subunit alpha 1)
- SEC61A2 (SEC61 translocon subunit alpha 2)
- SEC61B (SEC61 translocon subunit beta)
- SEC61G (SEC61 translocon subunit gamma)
- SEC62 (SEC62 preprotein translocation factor)
- SEC63 (SEC63 protein translocation regulator)
- SPPL3 (signal peptide peptidase like 3)
- SRP9 (signal recognition particle 9)
- SRPRA (SRP receptor subunit alpha)
- SRPRB (SRP receptor subunit beta)
- SSR4 (signal sequence receptor subunit 4)
- STAU1 (staufen double-stranded RNA binding protein 1)
- SUCO (SUN domain containing ossification factor)
- TMCC1 (transmembrane and coiled-coil domain family 1)
- TMEM97 (transmembrane protein 97)
- ZC3H12A (zinc finger CCCH-type containing 12A)

Set: ROUGH ENDOPLASMIC RETICULUM
